Organism: Danio rerio
Source: ZFIN single-gene phenotypes, by affected structure or process
Aspect: zebrafish anatomy

Genes whose perturbation gives this phenotype (3):
- flt4 (fms related receptor tyrosine kinase 4): (agenesis) flt4<um203/um203>; nz101Tg; y1Tg ZDB-PUB-191110-11; (absent) flt4<um203/um203>; nz101Tg; y1Tg ZDB-PUB-191110-11
- vegfc (vascular endothelial growth factor c): (absent) vegfc<um18/+>; nz101Tg; y1Tg ZDB-PUB-191110-11; (agenesis) vegfc<um18/+>; nz101Tg; y1Tg ZDB-PUB-191110-11
- cxcr4a (C-X-C motif chemokine receptor 4a): (agenesis) cxcr4a<um20/um20>; nz101Tg; wz2Tg ZDB-PUB-191110-11; (absent) cxcr4a<um20/um20>; nz101Tg; wz2Tg ZDB-PUB-191110-11

Phenotype: cardiac ventricle lymph vessel
Lymph vessel located in the cardiac ventricle. The ventricular lymph vessels develop from the bulbus arteriosus lymph vessels and sprout in close proximity to the ventricular blood vessels.
Identifier: ZFA:0005951
Parent terms: is a heart lymph vessel; part of cardiac ventricle
